Organism: Homo sapiens
Source: ENCODE eCLIP, as collected in the RBP Gene Set Collection v1.0
Content: genes whose RNA carries reproducible eCLIP peaks of the protein in the named cell line

Bound RNAs (150):
- ABCA13 (ATP binding cassette subfamily A member 13)
- AGRN (agrin)
- AGT (angiotensinogen)
- AHSG (alpha 2-HS glycoprotein)
- AMBP (alpha-1-microglobulin/bikunin precursor)
- AP1G1 (adaptor related protein complex 1 subunit gamma 1)
- APOA1 (apolipoprotein A1)
- APOE (apolipoprotein E)
- APOH (apolipoprotein H)
- BPIFB2 (BPI fold containing family B member 2)
- BPNT2 (3'(2'), 5'-bisphosphate nucleotidase 2)
- C3 (complement C3)
- C4A (complement C4A (Chido/Rodgers blood group))
- C4B (complement C4B (Chido/Rodgers blood group))
- CCDC200 (coiled-coil domain containing 200)
- CCN2 (cellular communication network factor 2)
- CDK5RAP3 (CDK5 regulatory subunit associated protein 3)
- CFB (complement factor B)
- CHPF (chondroitin polymerizing factor)
- CLU (clusterin)
- CNNM3 (cyclin and CBS domain divalent metal cation transport mediator 3)
- COL18A1 (collagen type XVIII alpha 1 chain)
- COL27A1 (collagen type XXVII alpha 1 chain)
- COL9A3 (collagen type IX alpha 3 chain)
- CPE (carboxypeptidase E)
- CTSB (cathepsin B)
- CTSD (cathepsin D)
- EIF4A1 (eukaryotic translation initiation factor 4A1)
- ETFB (electron transfer flavoprotein subunit beta)
- FANCA (FA complementation group A)
- FGA (fibrinogen alpha chain)
- FGFR3 (fibroblast growth factor receptor 3)
- FLNA (filamin A)
- FLNB (filamin B)
- FLOT1 (flotillin 1)
- FLVCR2 (FLVCR choline and putative heme transporter 2)
- FN1 (fibronectin 1)
- GAS5 (growth arrest specific 5)
- GDF15 (growth differentiation factor 15)
- GIGYF1 (GRB10 interacting GYF protein 1)
- H2AX (H2A.X variant histone)
- HLA-C (major histocompatibility complex, class I, C)
- HSPA5 (heat shock protein family A (Hsp70) member 5)
- HSPA9 (heat shock protein family A (Hsp70) member 9)
- HYOU1 (hypoxia up-regulated 1)
- IGFBP1 (insulin like growth factor binding protein 1)
- KIAA2013 (KIAA2013)
- LAMA5 (laminin subunit alpha 5)
- LAMB2 (laminin subunit beta 2)
- LAMC1 (laminin subunit gamma 1)
- LGALS3BP (galectin 3 binding protein)
- LRP1 (LDL receptor related protein 1)
- MAN1A1 (mannosidase alpha class 1A member 1)
- MATR3 (matrin 3)
- MVD (mevalonate diphosphate decarboxylase)
- MYH9 (myosin heavy chain 9)
- NCAPD2 (non-SMC condensin I complex subunit D2)
- NFIC (nuclear factor I C)
- NID1 (nidogen 1)
- NOP58 (NOP58 ribonucleoprotein)
- NOTUM (notum, palmitoleoyl-protein carboxylesterase)
- NPIPA6 (nuclear pore complex interacting protein family, member A6)
- NRSN2-AS1 (NRSN2 antisense RNA 1)
- OBSL1 (obscurin like cytoskeletal adaptor 1)
- OVOL2 (ovo like zinc finger 2)
- P4HB (prolyl 4-hydroxylase subunit beta)
- PIEZO1 (piezo type mechanosensitive ion channel component 1 (Er blood group))
- PKD1 (polycystin 1, transient receptor potential channel interacting)
- PKD1P1 (polycystin 1, transient receptor potential channel interacting pseudogene 1)
- PKD1P3 (polycystin 1, transient receptor potential channel interacting pseudogene 3)
- PKD1P5 (polycystin 1, transient receptor potential channel interacting pseudogene 5)
- PLCG1 (phospholipase C gamma 1)
- PLOD1 (procollagen-lysine,2-oxoglutarate 5-dioxygenase 1)
- PRKCSH (PRKCSH beta subunit of glucosidase II)
- PSAP (prosaposin)
- PTK7 (protein tyrosine kinase 7 (inactive))
- PTMS (parathymosin)
- PTPRF (protein tyrosine phosphatase receptor type F)
- PUM1 (pumilio RNA binding family member 1)
- RBP4 (retinol binding protein 4)
- RHBG (Rh family B glycoprotein)
- RN7SKP230 (RN7SK pseudogene 230)
- RNA5SP387 (RNA, 5S ribosomal pseudogene 387)
- RNASET2 (ribonuclease T2)
- RNU6-9 (RNA, U6 small nuclear 9)
- ROCK2 (Rho associated coiled-coil containing protein kinase 2)
- RPL23A (ribosomal protein L23a)
- RPL37 (ribosomal protein L37)
- RPL7A (ribosomal protein L7a)
- RPN2 (ribophorin II)
- RPS13 (ribosomal protein S13)
- RPS3 (ribosomal protein S3)
- RPS8 (ribosomal protein S8)
- RRBP1 (ribosome binding protein 1)
- SCARNA10 (small Cajal body-specific RNA 10)
- SCARNA2 (small Cajal body-specific RNA 2)
- SCD (stearoyl-CoA desaturase)
- SEC31A (SEC31 homolog A, COPII component)
- SENP3-EIF4A1 (SENP3-EIF4A1 readthrough (NMD candidate))
- SERPINA5 (serpin family A member 5)
- SERPINF1 (serpin family F member 1)
- SERPINF2 (serpin family F member 2)
- SERPINH1 (serpin family H member 1)
- SFPQ (splicing factor proline and glutamine rich)
- SLC16A3 (solute carrier family 16 member 3)
- SLC2A1 (solute carrier family 2 member 1)
- SLC39A4 (solute carrier family 39 member 4)
- SLC7A5P2 (solute carrier family 7 member 5 pseudogene 2)
- SNHG16 (small nucleolar RNA host gene 16)
- SNHG32 (small nucleolar RNA host gene 32)
- SNHG4 (small nucleolar RNA host gene 4)
- SNHG9 (small nucleolar RNA host gene 9)
- SNORA74A (small nucleolar RNA, H/ACA box 74A)
- SNORA78 (small nucleolar RNA, H/ACA box 78)
- SNORD10 (small nucleolar RNA, C/D box 10)
- SNORD11 (small nucleolar RNA, C/D box 11)
- SNORD12B (small nucleolar RNA, C/D box 12B)
- SNORD14B (small nucleolar RNA, C/D box 14B)
- SNORD15A (small nucleolar RNA, C/D box 15A)
- SNORD17 (small nucleolar RNA, C/D box 17)
- SNORD1A (small nucleolar RNA, C/D box 1A)
- SNORD1B (small nucleolar RNA, C/D box 1B)
- SNORD24 (small nucleolar RNA, C/D box 24)
- SNORD3B-1 (small nucleolar RNA, C/D box 3B-1)
- SNORD42B (small nucleolar RNA, C/D box 42B)
- SNORD46 (small nucleolar RNA, C/D box 46)
- SNORD48 (small nucleolar RNA, C/D box 48)
- SNORD63 (small nucleolar RNA, C/D box 63)
- SNORD70 (small nucleolar RNA, C/D box 70)
- SNORD70B (small nucleolar RNA, C/D box 70B)
- SNORD71 (small nucleolar RNA, C/D box 71)
- SNORD72 (small nucleolar RNA, C/D box 72)
- SNORD91A (small nucleolar RNA, C/D box 91A)
- SNRNP70 (small nuclear ribonucleoprotein U1 subunit 70)
- SNX5 (sorting nexin 5)
- SRRM2 (serine/arginine repetitive matrix 2)
- TCIRG1 (T cell immune regulator 1, ATPase H+ transporting V0 subunit a3)
- TF (transferrin)
- THAP9-AS1 (THAP9 antisense RNA 1)
- TNRC18 (trinucleotide repeat containing 18)
- TSR1 (TSR1 ribosome maturation factor)
- TTYH3 (tweety family member 3)
- U2
- UBR4 (ubiquitin protein ligase E3 component n-recognin 4)
- VCP (valosin containing protein)
- VEGFA (vascular endothelial growth factor A)
- VIL1 (villin 1)
- VTN (vitronectin)
- ZC3H7B (zinc finger CCCH-type containing 7B)
- ZFAS1 (ZNFX1 antisense RNA 1)

RNA-binding protein and cell line: NOL12 HepG2
